Organism: Sus scrofa
Source: Gene Ontology annotations
Aspect: cellular component
Evidence codes: IBA biological aspect of ancestor; IEA electronic annotation

Genes annotated directly (6):
- A0A4X1VK25: part of, IBA
- A0A8D0P6A0: part of, IBA; IEA
- A0A8W4FIM7: part of, IBA
- ELOA: part of, IEA
- ELOB: part of, IEA; IBA
- EPOP: colocalizes with, IEA

GO term: elongin complex
A transcription elongation factor complex that suppresses RNA polymerase II pausing, and may act by promoting proper alignment of the 3'-end of nascent transcripts with the polymerase catalytic site. Consists of a transcriptionally active Elongin A subunit (about 100 kDa) and two smaller Elongin B (about 18 kDa) and Elongin C (about 15 kDa) subunits.
Identifier: GO:0070449
Synonyms: elongin (SIII) complex; transcription elongation factor SIII complex; transcription factor B (SIII) complex
Parent terms: is a transcription elongation factor complex
